Organism: Homo sapiens
Source: Harmonizome dataset GO Biological Process Annotations 2023
Set type: biological process
Association: gene-biological process associations from curated gene annotations
Measurement: association by literature curation

Genes (11):
SLCO2B1, ABCC2, BLVRB, HMOX2, BLVRA, HMOX1, SLCO1B3, AMBP, ABCC1, UGT1A4, SLCO1B1

Gene set: heme catabolic process
The chemical reactions and pathways resulting in the breakdown of heme, any compound of iron complexed in a porphyrin (tetrapyrrole) ring. (Gene Ontology, GO_0042167)
Link: http://amigo.geneontology.org/amigo/term/GO_0042167
